GO term: negative regulation of lipoprotein particle clearance
Species: Homo sapiens
Database: Gene Ontology annotations
Description: Any process that decreases the rate, frequency, or extent of lipoprotein particle clearance. Lipoprotein particle clearance is the process in which a lipoprotein particle is removed from the blood via receptor-mediated endocytosis and its constituent parts degraded.
Identifier: GO:0010985
Parent terms: is a regulation of lipoprotein particle clearance; is a negative regulation of multicellular organismal process
Regulates: negatively regulates plasma lipoprotein particle clearance
Child terms with annotated genes: negative regulation of very-low-density lipoprotein particle clearance (4); negative regulation of high-density lipoprotein particle clearance (4); negative regulation of low-density lipoprotein particle clearance (17)
Aspect: biological process
Evidence codes: ISS sequence or structural similarity

Genes annotated directly (2):
- MIR148A (microRNA 148a): involved in, ISS
- MIR128-1 (microRNA 128-1): involved in, ISS

Further genes annotated to more specific terms (21):
- ABCC8 (ATP binding cassette subfamily C member 8)
- APOC1 (apolipoprotein C1)
- APOC2 (apolipoprotein C2)
- APOC3 (apolipoprotein C3)
- CSK (C-terminal Src kinase)
- IL19 (interleukin 19)
- ITGAV (integrin subunit alpha V)
- ITGB3 (integrin subunit beta 3)
- KHSRP (KH-type splicing regulatory protein)
- LDLR (low density lipoprotein receptor)
- LRPAP1 (LDL receptor related protein associated protein 1)
- MIR133A1 (microRNA 133a-1)
- MIR17 (microRNA 17)
- MIR185 (microRNA 185)
- MIR199A1 (microRNA 199a-1)
- MIR223 (microRNA 223)
- MIR27A (microRNA 27a)
- MIR27B (microRNA 27b)
- MIR96 (microRNA 96)
- MYLIP (myosin regulatory light chain interacting protein)
- PCSK9 (proprotein convertase subtilisin/kexin type 9)
